Organism: Homo sapiens
Source: miEAA, NPInter precursor

microRNAs (2):
hsa-mir-29c hsa-mir-30c-1

microRNA set: RP11-290F5.2
